Gene list: PMC4495416-srep12003-s1.pdf-1-PNCK PNCK
Species: Homo sapiens
Database: Enrichr library Rummagene kinases
Study: PMC4495416
Set type: gene sets mined from supplementary tables of open-access papers
Resource: https://rummagene.com/

Genes (22):
AK4, AK4P3, CDK18, CLEC3B, COXFA4L2, CREG2, CSF2, EGR2, ENO2, GPR146, HRH3, ISM2, JAM2, KCNC3, KISS1R, L1CAM, NDRG1, NEUROD2, NYAP1, PPFIA4, PTPRN, TMEM74B
